# M15.91

Organism: Homo sapiens
Source: BloodGen3 blood transcription modules
Method: co-expression across 16 blood transcriptome conditions

Genes (17):
SNAP29 ALDH3A2 ZW10 DNAJC7 GPR68 CTSL CRY2 RNF5P1 CYB561 DHRS3 C19orf48P POLR3H RPS6KA4 ALKBH7 NDUFAF1 WDR55 PCGF1

Module aggregate: A2
